# Pazopanib hydrochloride

Organism: Homo sapiens
Source: DSigDB
Evidence: text mining of abstracts

Genes named with it (24):
- CYGB (cytoglobin): PMID 21648224, 20881954, 21147873, 24800949, 23374617, 21395357
- FLT1 (fms related receptor tyrosine kinase 1): PMID 23381662, 20012482, 23920388, 22312105, 23344712, 23617405
- ERBB2 (erb-b2 receptor tyrosine kinase 2): PMID 23239151, 23583652, 23283526, 21998674, 24661286, 21081656
- IFNA17 (interferon alpha 17): PMID 23329590, 20640589, 21049084, 23436165, 20469994, 20113155
- DDR2 (discoidin domain receptor tyrosine kinase 2): PMID 23653147, 23524973, 22861374, 22074946, 21854714, 23786770
- PPARG (peroxisome proliferator activated receptor gamma): PMID 22084622, 23881929, 22819172, 24198612, 22410708, 22984765
- FLT4 (fms related receptor tyrosine kinase 4): PMID 21766486, 23204874, 21081656, 21268291, 22697257
- KDR (kinase insert domain receptor): PMID 24594074, 24198612, 24456902, 22984765, 24119291, 24366297
- OXSM (3-oxoacyl-ACP synthase, mitochondrial): PMID 21809488, 22679111, 21469981, 22014006, 23363814, 22266932
- RHO (rhodopsin): PMID 24075925, 23385800, 23508753, 21620822, 21945644, 23169884
- CDT1 (chromatin licensing and DNA replication factor 1): PMID 24266804, 22688250, 22688250, 23374617, 21395357
- CYP2C8 (cytochrome P450 family 2 subfamily C member 8): PMID 22341567, 20881954, 20881954, 20881954, 20881954, 21147873
- IL2 (interleukin 2): PMID 20640589, 24890457, 22410708, 22074946, 21931501, 20469994
- MTOR (mechanistic target of rapamycin kinase): PMID 24531612, 21931501, 22174596, 21484496, 22055147, 22098229
- EGFR (epidermal growth factor receptor): PMID 24119291, 23283526, 24550739, 22147992, 22147992, 21510831
- XRCC1 (X-ray repair cross complementing 1): PMID 22084622, 22009257, 22410708, 23178953, 22098229, 23874112
- SLC17A5 (solute carrier family 17 member 5): PMID 20584542, 24107823, 20008644, 20200024, 23981115
- KIT (KIT proto-oncogene, receptor tyrosine kinase): PMID 20026421, 23344712, 24456902, 24760634, 22190407, 24356634
- IL6 (interleukin 6): PMID 22759480, 22339615, 21982018, 21982018, 24946937
- HLP (hyperkeratosis lenticularis perstans): PMID 23636448, 20881954, 21147873, 24800949, 21395357, 21827214
- VEGFA (vascular endothelial growth factor A): PMID 23488774, 20043026, 22861374, 20980999, 23920388, 23256638
- PDGFRB (platelet derived growth factor receptor beta): PMID 24491407, 22510939, 24356634, 20165696, 21766486, 24277456
- AURKB (aurora kinase B): PMID 24440479, 24036042, 22425385, 22630822, 20389299, 23748749
- RASGRF1 (Ras protein specific guanine nucleotide releasing factor 1): PMID 22805326, 22759480, 20215520, 20707757, 23959576
